Microcephaly
Homo sapiens, Enrichr library Rare Diseases GeneRIF Gene Lists

Set type: genes associated with a disease
Resource: https://www.ncbi.nlm.nih.gov/gene/about-generif

Genes (153):
ACTB, ADSL, AFG2A, AKT1, AKT3, ALG9, APOE, ARFGEF2, ARID1B, ARX, ASNS, ASPM, ATR, ATRX, AURKA, AUTS2, AXL, BRAT1, BRCA1, BUB1B, C2CD3, CASK, CDK5RAP2, CENPF, CEP135,
CEP152, CHEK1, CIT, COG6, COL4A1, COL4A2, CPAP, CREBBP, CSTB, CTNNB1, DDX11, DEAF1, DIAPH1, DKC1, DNM1L, DPAGT1, DYM, DYRK1A, EFTUD2, EIF2S3, EP300, EPG5, ERCC6, ESCO2, FAM20C,
FH, FOXG1, GATA4, GLI2, H2AX, HNRNPU, IER3IP1, IGF1, IGF1R, IKBKG, IQSEC2, KAT6A, KATNB1, KIF11, KIF14, KMT2A, KNL1, LIG4, MBD5, MCPH1, MDC1, MECP2, MFSD2A, MIR17HG, MIR27A,
MRE11, MSMO1, MT-ATP6, MYCN, NBN, NDE1, NFKB1, NHEJ1, NR2E1, NSUN2, OCLN, ORC1, PAK3, PAX6, PCNT, PGAP3, PHGDH, PLAA, PLK4, PNKP, POGZ, POMT1, POMT2, PPP1R15B, PQBP1,
PRUNE1, PTRH2, PUF60, PYCR2, QARS, RAB18, RAB3GAP1, RAB3GAP2, RARS2, RBBP8, RNU4ATAC, RPL10, RTEL1, RTTN, SASS6, SERAC1, SLC1A4, SLC25A19, SLC2A1, SLC9A6, SMARCB1, SNX3, SOX11, STAMBP, STIL,
TBC1D20, TBC1D23, TBCD, TBX4, TCF4, TCOF1, TERT, TP53, TRAPPC9, TRMT10A, TRNT1, TSEN54, TUBA1A, TUBB2B, UBA5, UBE3A, UBE3B, UFM1, VPS11, VPS13B, VRK1, WDR62, WDR73, WWOX, XRCC4,
ZBTB18, ZEB2, ZNF335
